protein import into peroxisome matrix, receptor recycling
Gallus gallus, Gene Ontology annotations

The process in which peroxisome targeting sequence receptors dissociates from cargo proteins and are returned to the cytosol.

Identifier: GO:0016562
Synonyms: peroxisome matrix protein import, receptor recycling; protein transport into peroxisome matrix, receptor recycling; receptor recycling during peroxisome matrix protein import; receptor recycling during protein import into peroxisome matrix; receptor recycling during protein transport into peroxisome matrix
Parent terms: is a receptor recycling; part of protein import into peroxisome matrix
Aspect: biological process
Evidence codes: IEA electronic annotation; ISS sequence or structural similarity

Genes annotated directly (1):
- PEX5 (peroxisomal biogenesis factor 5): involved in, ISS

Genes annotated directly: involved in, IEA (4):
PEX6 PEX1 PEX12 PEX10
